Anterior cortical cataract
Homo sapiens, Human Phenotype Ontology gene annotations

A cataract that affects the anterior part of the cortex of the lens.

Identifier: HP:0007795
Parent terms: is a Cortical cataract

Genes with this phenotype in their diseases (2):
- OPA3 (outer mitochondrial membrane lipid metabolism regulator OPA3): Autosomal dominant optic atrophy and cataract (ORPHA:67036, occasional)
- PAK2 (p21 (RAC1) activated kinase 2): Knobloch syndrome 2 (OMIM:618458, 1/2)
